Disease: primary coenzyme Q10 deficiency 7
Species: Xenopus tropicalis
Database: Alliance of Genome Resources disease annotations
Description: A primary coenzyme Q10 deficiency that has material basis in an autosomal recessive mutation of the COQ4 gene on chromosome 9q34.11.
Identifier: DOID:0070244
Synonyms: COQ10D7; COQ4-related neonatal encephalomyopathy; neonatal encephalomyopathy-cardiomyopathy-respiratory distress syndrome
Parent terms: is a coenzyme Q10 deficiency disease
Evidence codes: IEA electronic annotation

Associated genes (1):
- coq4 (coenzyme Q4): implicated via orthology, IEA based on COQ4 (Hsa)
